Organism: Homo sapiens
Source: miEAA, miRPathDB GO Biological process mature

microRNAs (14):
hsa-miR-3690, hsa-miR-33a-5p, hsa-miR-155-5p, hsa-miR-422a, hsa-miR-378a-3p, hsa-miR-29b-3p, hsa-miR-335-5p, hsa-miR-92a-3p, hsa-miR-326, hsa-miR-223-3p, hsa-miR-149-5p, hsa-miR-22-3p, hsa-miR-484, hsa-miR-128-3p

microRNA set: cholesterol biosynthetic process
